Organism: Homo sapiens
Source: Harmonizome dataset GeneRIF Biological Term Annotations
Set type: biological term
Association: gene-biological term associations from literature-supported statements describing functions of genes
Measurement: association by literature curation

Genes (28):
PON1, ABCA1, SCARB2, APOA1, CES3, CAV1, CRP, LCAT, ACAT1, PLTP, MAPK3, HDLC3, LIPA, LIPG, CETP, PRKCZ, NFKB2, ACE, CES1, MAPK1, LIPC, SCARB1, LPL, ANGPTL3, APOE,
PCSK9, APOC1, JUN

Set: cholesteryl
